# fruit

Organism: Homo sapiens
Source: Harmonizome dataset TISSUES Text-mining Tissue Protein Expression Evidence Scores
Set type: tissue
Association: protein-tissue associations from automated text-mining of biomedical literature
Measurement: association by text-mining

The mature ovary or ovaries of a seed-bearing plant, together with accessory parts, containing the seeds and occurring in a wide variety of forms. (BRENDA Tissue and Enzyme Source Ontology, BTO_0000486)

Genes (1749):
ALB, DSPP, SOD2, INS, CAT, ALPL, ALPP, ALPG, CYP3A4, MGAM, GUSB, PFN4, GPX1, GPX5, GOT1, GPX4, MYB, GOT2, TARBP2, PFN2, CD4, PFN1, MANBA, AFP, GSTA1,
GSTA4, GSTA2, GSTA3, BRIX1, PLAT, TNF, PPIG, MMP9, CASP3, CRP, FN1, PTGS2, TAC1, KLK15, PPAN, IL1B, MACF1, GSR, TGFB1, CALCA, BOLL, CD68, PCNA, ACE, GGT1,
TYR, ACO1, ICAM1, ACP3, PCK2, UCHL3, EDA, CTSC, PCK1, NES, CSN1S1, F2, IL6, LOX, GFAP, MMP2, AKT1, FTL, BAX, DECR1, APOE, FTH1, TP53, GJB6, TF,
GCG, CD34, VCAM1, RAPGEF1, ACSL1, ABCB1, APP, NPY, APOB, GLB1, DET1, TRPC4AP, HMOX1, CYP1A1, ACHE, MBP, CCL2, KRT7, JUN, RICTOR, SST, IGF1, GSTM1, ENO2, MPO,
MMD, CD79A, BGLAP, NPS, CCND1, LEP, CYP1A2, CCK, BCHE, RPS16, GGT2P, THEM4, PPY, HFE, SPP1, SYP, PYGL, AQP4, PYGM, KNG1, AIF1, PYGB, COG2, PPARG, TNC,
G6PD, TSPO, SLCO2B1, HBA2, DNAH8, ITM2B, FOS, PKM, CD44, RDH11, CYP2C9, SCP2, NGF, MOG, DNTT, CASP9, ESR1, IBSP, TIMP1, HBA1, F8, ARAF, CYP2B6, CYP2E1, PKLR,
MCAM, PNLIP, TH, MDH1, GLA, AGPS, SPARC, GSTP1, GAPDH, LYZ, SMPD1, NOS3, IDH2, ITGAM, BMP2, PON1, BCL2L11, GGPS1, VEGFA, GLUL, SMUG1, GAST, CLMP, FGF2, PRODH,
MATK, CCM2, CPA2, REN, TFRC, GSTT4, GSTT1, PARP1, LGALS1, NFKBIA, AMELY, MMP1, MDH2, GAL, MEPE, LSM4, ERBB2, RBBP9, AMELX, LAP3, TLR4, COLQ, PRSS1, OR10A4, G6PC1,
OCLN, NOS2, CXCL12, RBFOX3, TAS2R38, CXCL10, CBS, IL1A, IFNB1, PTH, THY1, CYP2D7, UGT1A1, UGT1A9, RUNX2, CASP8, CDKN1A, CX3CR1, CD163, DPP4, CYP2D6, TTR, HLA-B, APOA1, CXCL8,
UGT1A10, BDNF, KRT19, HK1, MMP20, NDUFAB1, MTR, SPINK1, VIP, KIR2DL3, ME1, ANXA5, UGT1A8, UGT1A5, PTPRC, AHR, HAMP, UGT1A4, NOCT, OMD, MMP7, DLK1, PSEN1, GML, TRIM37,
SELE, PRRC2A, NCAM1, VPS8, MORN3, TAS2R39, UGT1A7, MLX, FASN, MTHFR, PPA1, GDNF, CCL3, GALP, ITGA2, CLDN5, EDN1, TLR2, VWF, NSUN2, EPGN, TRPV1, CXCR3, MMP3, CHGA,
HRAS, KIR2DL1, DCX, PLG, PTGDS, DCN, CP, PON2, PFKM, HPR, HMGCR, MAPK8, TJP1, NT5E, ODC1, SP7, IL2, SELP, ATE1, SRA1, ME2, FASLG, CTSB, IDH1, FGD1,
BCL2L1, PROM1, ITGA4, BMP7, CHMP2A, TAS2R5, LDLR, EGFR, P2RX3, CXCL2, TRDN, ME3, NQO1, PAPSS1, CAND2, ETFA, DMP1, ACO2, ADH1B, ALLC, SRMS, HP, FGF1, HNF4A, DDB1,
KRAS, KRT222, UGT1A6, TAS2R4, CST3, BLOC1S6, SULT1A1, STX8, CXCL9, FUS, CDH1, HEXA, MMP12, MTOR, HSPA4, PDPN, CELA3B, VCAN, SORD, HPGDS, CCR5, PGR, KRIT1, CCR2, CHRM3,
KLK3, CDKN2A, COMT, CYB5A, MPIG6B, TIMP2, NMRK2, NFE2L2, ALOX5, LY75, DPEP1, CXCL1, NRAS, GCK, BGN, CRYZ, SIRT1, PRF1, OLIG2, URI1, UGP2, PPP1R12A, SLK, MIOX, CARD17P,
RNASEH2A, SLC6A12, GFER, PLAU, GLDC, LTF, F3, ATP12A, SREBF1, BIRC5, ATP4A, TP63, TEF, POMC, UGT1A3, VAT1, CYP7A1, CCNB1, MCM8, SIRT3, ROS1, SRM, SFTPD, SPTA1, SLC6A13,
VIT, SLC6A16, SLC40A1, GHRL, IGFBP3, DBH, PDSS1, STAB2, NME2P1, CD86, EDNRA, COL1A2, IQUB, S100A9, CELA1, PLA2G1B, MGAT4C, CD5, PGA3, PGA4, COL1A1, CGA, CCL21, B2M, IL10,
STAT3, PPME1, ZHX2, SCX, SLC35A2, GRP, NGFR, KRT8, TAS2R19, OGG1, CDK4, NUTM1, S100B, TOMM5, CX3CL1, SLC12A3, ESAM, HSD11B2, SLC25A1, IL4, PPT1, SLC6A9, B3GAT1, ABCG2, SLC16A8,
MMP14, SLC2A1, ZNF135, MYD88, REG1A, ZFTRAF1, MRC1, IRF6, SLC6A5, CPB1, LPA, MET, HARS2, POLI, FGF7, ACSM2A, MMP8, TG, CCL4, TBC1D19, ADH4, PIGG, KDR, FBP1, LCAT,
PSMD14, WAC, KMT2A, MMP13, CLU, KEAP1, IL1R1, MUC1, CYP2C19, AR, MIB1, SLC25A16, KRT18, SIRT4, SETD2, PNP, THBD, RPL32, MS4A2, HAO2, HAO1, MBTPS1, SLC6A18, SERPINE1, WDFY2,
NUDT3, SKAP2, FLT1, CTSD, SRY, TUB, AGK, GZMB, LCN2, NOTCH1, ALDH18A1, MN1, CTRC, SCARB1, CCN2, TXN, SLC36A4, MGP, SCD, NDUFAF6, CCR7, SCGB1A1, GPANK1, SLCO1B1, LAMB2,
YJU2B, CRX, MADCAM1, GJA1, PRTN3, CPA6, AAK1, ZNF224, MAPK3, SLC45A2, CS, SULT1A3, SCN10A, PPIC, SELL, CCL5, CDK2, PGF, PRKCSH, PATE1, UTP23, CYP1B1, NOTCH3, AKR1B1, PGD,
SLITRK1, SFTPC, SLC6A17, MON1A, HLA-DMA, FSCN1, FRY, APAF1, AFF2, ALDOB, GSTM2, PRNP, PYY, INVS, NF1, HLCS, CYP2A6, HMGB1, NID1, SIRT5, RPL18, FRK, BACE1, FDPS, CALCOCO2,
TIGD3, PDGFB, GCFC2, PSMB1, TADA3, PER3, SIRT7, ELANE, HLA-E, GSS, PRAMEF12, MTRR, FLAD1, SLC6A20, TAT, CALM1, TAP1, CPT1A, FOXP3, GREM2, LRBA, AMD1, ABCA3, GNAS, PTGS1,
SERPINC1, ABCG5, PER2, FOXL2, BMP4, SEPTIN4, CDK6, PGRMC1, MAPK14, MED28, IFNA1, CXCL13, CXCR2, CSF2, NOVA2, IL2RA, LGALS3, NOTCH4, PER1, PIK3C2A, CLDN1, GPC3, GPT, CAGE1, PDCD10,
TGFBR2, ALDH2, CLDN7, STK10, CAV1, MKI67, RHO, NKX2-1, GLYATL1, HLA-C, CALM3, AMT, PPARA, CALM2, ASRGL1, XIAP, INF2, C5AR1, PRSS3, INCA1, AGER, SDF2, HIF1A, CD40, DHX9,
SGPL1, PPP1R17, ALK, CFH, NARS1, CDIPT, SERPINA1, CCL20, SIRT2, EIF2AK3, CD22, SMAD2, ABCC3, NOG, AOC3, GPT2, NDUFS4, NTS, REG1B, DAND5, MB, ARSH, CLDN3, OPN1LW, OPN1MW2,
SRC, SOCS2, TAS2R7, TRIM47, ADA, HACL2, GPI, KRI1, FLNC, CAPSL, IAH1, GPR108, YME1L1, RNASE3, IVL, FRG2B, NRP1, XYLB, TNFRSF1A, DGAT1, FBLN2, OPN1MW, MRPS7, AQP1, PIGY,
HSPD1, ITGAL, EPHX1, GIN1, DLL1, SIRT6, CHIA, TOP1, HPX, ACTG1, TNFRSF11B, BRCA2, HMGA1, ABCC1, MME, BRCA1, F11R, ACAP3, MLANA, OR4F29, ELN, IL1RN, TRPM3, NAA10, TNFRSF11A,
RGMB, MAP9, BCAN, ERCC5, MUC5B, GGH, NCAN, SETD1A, LALBA, USP9X, MAPT, HAS1, LSR, SLC6A14, FANCD2, FAT2, TOX, ANAPC4, SEBOX, ITGAD, IL17A, REG3A, COASY, AFG2A, NANOG,
CR1, MITF, GPD1, LPL, CA9, SLC6A6, GABRB1, KRT5, CA8, CXCL11, ERF, TTC1, SHKBP1, ADH1A, SYK, KHDRBS3, NRL, KRT20, MAP2, POR, TFR2, MAOA, ACTB, SOX9, BCL2,
DDX21, ABAT, CLPS, XPC, AOX1, MRM1, TAF13, BSG, METTL13, ARPP21, DAG1, PTPRZ1, NAA15, CD40LG, TRIAP1, IGF2, MAX, SLC36A3, BCS1L, SLCO1B3, LYVE1, DMRTA1, HJV, ARHGDIA, PTGES,
RAG2, RPS6KB1, PDYN, ABRA, TCHH, GH1, MAPK13, KCTD5, AURKAIP1, OLR1, SERPINB6, DLX3, LPP, HRH1, COPS8, CD19, PGK1, BCKDHA, CD36, TAS2R3, OR10K1, F5, CST4, SHH, SULT1A4,
SCARB2, SAG, STAT1, SLC5A9, MIS18BP1, GDF11, PPA2, ETF1, FLVCR2, PCLAF, GET4, LCT, HGS, IL13, SFTPB, SLC6A7, EEF1A1, MMP25, PI3, CREB1, TSKU, F12, TMEM190, NUBPL, IDO1,
CD99, ESR2, RSPO1, XDH, EBF1, SLAMF9, ACOT7, SMCP, DPCD, SEMA6C, AXIN2, TSC2, FGFR2, IDE, MATN4, MAB21L1, CYP3A5, CDC26, PRDM11, GJB1, SHF, KIN, FSCN2, PROX1, PAOX,
F7, RRAGB, MNX1, CD69, ZRANB2, GRB2, OR10J5, XRCC1, CDH2, SPIC, SLC6A15, ADCYAP1, HAND2, CD80, CHRDL2, APLF, NUTF2, OR3A2, CCL19, TRPA1, TACR1, ZFYVE19, STX2, RAC3, LTBP1,
ALDOC, TIPARP, HAND1, ASGR2, AMY2A, RPS3, RB1, RAC1, CYP4V2, FECH, SLC22A11, FBLL1, IARS1, ACP7, TNFSF10, CYCS, RNASE10, HAPLN2, CDC25C, SGTB, FABP3, DDIT3, SLC50A1, ASGR1, IRS1,
ATP6AP1, ATP7A, DYNC1I2, CA2, PRL, RETN, PMPCB, GRWD1, ATP13A3, SPSB1, ANXA3, MARF1, IFNG, THEM5, TMEM131, TMPRSS15, GJB2, PNMA1, PGM1, GLS, PTEN, ITGAE, LGALS4, F9, NAT2,
EEF1A1P6, TRAC, DACH1, CCL11, LST1, TRH, GLS2, FDFT1, TIA1, TREML4, ERCC2, EXT1, PVALB, CMA1, ANXA1, ITGB1BP1, TUFT1, COL18A1, SIRPA, KRT14, FUT4, ADH5, TNFAIP2, PTH1R, IFNA2,
HLX, ODAD2, C3orf18, EIF3M, TNKS2, FOXM1, CCL17, SMAD7, BCR, PLD5, CHAT, PRLR, GNRH1, CALB1, IREB2, PODN, SLC6A11, CMAS, LIF, FES, SLC16A7, FBRS, ENPP2, LTA, CXCR4,
AQP9, MYLK, UBAC1, KLHL27, CD59, CD47, NPEPPS, WDR20, FSCN3, CNOT2, SLC22A8, PDC, MLN, SUOX, CTSS, PCSK7, U2SURP, IL4I1, NKIRAS1, ANPEP, HMGA2, ICAM2, ABT1, ANAPC13, SMAD4,
HCCS, LDHA, AVP, PSMG4, HDAC9, CXCL16, SERPINB1, IAPP, CILK1, XPA, CDH5, MED25, PRR7, ENDOG, GLE1, PAX6, INTS11, CASR, LCK, FBL, NTF3, UBA52, FAM131C, TNFRSF12A, CFTR,
CTSA, INSR, TPT1, PGAM2, FHOD1, REEP5, SAA1, TMEM11, C1QL3, ENPEP, RFXANK, MYH7, MIR21, CPN1, AMBN, NOTCH2, CEL, TGFB3, LEPR, SSH3, P4HTM, HYKK, CALB2, ABCA1, VCL,
CCL13, PPP6R1, PLS1, CCKAR, ALDOA, MAPK6, UQCR10, DIABLO, PPCS, OR10T2, TEAD2, GFI1, CYP2C8, GRAP, CNTN2, HEBP1, P2RX2, SLC6A8, GALK1, ANKRD22, ENG, CA1, CLDN22, DHPS, WEE1,
OPA3, KLK4, HGF, STPG1, CYLD, SHBG, SLCO4A1, GULP1, HSP90AA1, VSIR, GLI1, CSNK2B, SMAD3, PGAM1, MUC2, PLD4, GBA1, GCM2, TRAK2, ERG, RUNX1T1, RPL23, H2AC14, H2AC7, H2AC12,
H2AJ, MACROH2A2, H2AC17, MCAT, KLHL2, RAB25, PKDCC, GSAP, DDX6, PAICS, SLC7A11, SLC37A1, RGL2, GANC, MAT1A, NSMCE2, TMPRSS11D, DEFB1, ADH6, RPL35, H2AB1, H2AB2, H2AZ2, H2AC11, H2AC8,
H2AC4, MACROH2A1, SDCBP, SYNPO, ABI3, NCKAP1, CA10, RAB28, KRTAP1-3, KRTAP1-1, ACE2, PABPC1, NRTN, CTBP2, CHPT1, LSS, PDHX, LPCAT1, MBOAT2, ARTN, PIKFYVE, UBE2L3, MT2A, U2AF2, NLRX1,
LRP5, TPM3, LPCAT2, POLN, CEPT1, ADH7, PLAGL2, SMARCC1, MPG, MEGF6, MC5R, HOPX, GGCT, IL31RA, EMG1, TFAP2A, WNT10A, CLCN6, SNAP91, GZMK, PEX12, TRPM5, SLC6A19, ADK, POLR1H,
SRCIN1, PLA2G2D, ACAA2, ARHGAP5, ST7, CASD1, FEV, GOLPH3, AMER1, POMP, CHMP4C, AP1M1, REXO2, MAB21L2, CERK, TRIM25, STIL, FA2H, P2RX1, LIM2, INA, SELENBP1, LCMT2, VHL, ILF3,
DSE, HADHB, VEZF1, AIRE, GALT, UAP1, MINK1, SLC6A3, CAD, TRO, UBE2H, ACACB, KDELR1, VPS4A, GAGE12F, DGAT2, GIPC1, ACAA1, ENGASE, DVL1, GOT1L1, AHCY, EMP1, SMG1, CIMIP1,
NR2F1, MC3R, PAX7, CTNNB1, NMT1, CSTB, CTPS1, SPX, MAT2A, PARK7, PTMS, CLDN2, HYLS1, SRI, FBXL15, A2M, SIAE, HDX, FGFR1, TXNDC12, PTBP1, UNC45A, GLYR1, PTGDR, UBE2S,
KAT5, GAGE12I, TFG, MKKS, NEUROG2, CABP1, NPC1, TGM1, PNMA6A, LRG1, SMAD1, EHD3, TCF19, CTSH, PGC, TCF4, TAF10, SHMT1, SUCLG2, DERA, ASB14, NME1, LRRC38, SLCO1C1, SLC22A9,
SERF1A, SERF1B, MYLIP, BSX, PRAMEF20, CA5A, GAS6, NLE1, ATAD3C, GANAB, BBS2, SLC6A2, SSH1, MAPK1, DTX1, UNK, DAB2, CHID1, PCMT1, SDHD, HSP90B1, RAB37, C1S, ZFYVE1, SERPINA4,
FEM1B, VARS1, TUFM, KCNQ1, HBG2, PEF1, PLA2G2A, CTSG, SCG5, C2, SERPINA2, DDX19B, ISL1, SLC6A1, DNASE1, DNAH14, DNAH12, RAC2, PLEKHB1, CA5B, FBP2, KNTC1, EIF4EBP1, TECR, WNT3A,
AURKB, CST2, ZMYND10, RAD51, LDHAL6A, SLC7A5P2, DNAH5, ALS2, CACNB4, CTRB2, HSD17B7, KYAT3, GIP, LHX6, PALS1, CTRB1, SLC43A2, TAS2R16, NDUFA9, CNTN4, PLEK, FABP2, KRT24, ARHGAP44, BPGM,
HCAR1, HBG1, HADH, PHF20, DNAH9, HLA-DQB1, SCN3A, DAO, CHM, CA14, PPP6C, NKX2-3, ACACA, HCST, PPP5C, PPP3CC, SYT2, ANXA8, PPP2CB, SDHAF2, HADHA, DYNC1H1, ECSIT, SFTPA1, PPEF1,
EFS, ANKH, LEO1, MRPL58, PPP1CB, LARS1, TOM1, ORM2, PPP3CB, PCNT, ANGPTL7, CA6, RNASE2CP, MATN2, CA7, NEIL1, CA12, PGM2, PPP1CC, SCN8A, RAB1A, PKD1L3, BCO2, CCNT1, PAF1,
PPP3CA, EVA1A, PHEX, LRCH4, OR2AG1, HBB, DNAJC10, SULT1C2, TCL1B, LDHB, FCF1, HLA-DQB3, MAGEE1, RHAG, CELA3A, CHODL, DNAJC16, PPP4C, VOPP1, HNRNPU, ASNS, ST3GAL4, ALG3, FCGR1BP, PPP1CA,
SOX6, SAMHD1, SUB1, HIBCH, RORB, SHE, VPS11, CD300LG, CA13, PSMB6, PEG10, PPP2CA, SWAP70, IGHV4-34, NOTCH2NLA, HNRNPDL, SLC35B4, MX2, C1QTNF5, AKR7A2, FUCA1, LMAN1, PPP1R1B, HCCAT5, CRYGD,
CACNA2D1, RPL22, GPAM, PSMD11, LAYN, RBX1, IGF2-AS, ENPP1, HNRNPC, NR2F2, TPR, SLC25A29, GAD1, ENDOU, SLC26A6, GRIN2D, ACVR1B, RBMS1, RPIA, TSPAN7, GAD2, BORA, ACER3, SCGB2A2, MAF1,
PLOD1, GPC2, BAG1, STK11, TUBA1A, NMB, BCL6, FAM20A, USH1C, ZC3H12D, CPB2, NONO, FXYD1, LIPF, LITAF, RASA1, FBN2, PROP1, CES2, NYNRIN, ASMT, TOB1, NRP2, NPHS2, GAA,
TCN2, CFB, RBPJL, IVD, PANK2, MFNG, TLE1, SLC17A5, NCBP1, AKR1B10, RBP1, ENTPD5, THRSP, EPHB4, ZNHIT2, AATF, GDA, PPP1R11, SPAG1, TECTA, HMMR, PON3, BDKRB2, APOBEC3A, PTTG1,
ENAM, GPX3, ZBTB17, SQSTM1, EFNB2, MEOX2, CSRP2, RPS19, S1PR5, CNR1, ARHGEF16, HTR3A, PTOV1, MUL1, CA3, ARHGEF1, PTPRS, CMC1, EPCAM, F10, NEU2, GPR17, KLKB1, TFDP3, ARSI,
TIRAP, AAAS, AQP5, SDR16C5, SH2D4A, CACNG7, ABO, TGM6, TARDBP, DYNLRB1, C1QBP, MPV17, FOXF1, ZNF44, PDGFRA, FLCN, PARP15, PLAUR, PALLD, NEIL2, SELENOI, ARMC3, SYNE1, GRK6, ESD,
EDNRB, SNORA29, PMM1, PSMB10, OR10K2, KAT2B, NIN, HMX1, RIPK1, SET, FBXW10, CLTC, GPR3, GBP3, PLCB1, CSNK1D, MAPK1IP1L, TRPV3, MRPL39, OSMR, NUF2, CES3, VEGFB, YBX1, HCAR2,
HMGB2, CASP6, PROS1, HNF1A, HEXB, SLC29A4, CNTNAP1, CD163L1, PRKAR1A, GP2, LTB, PTPN1, ARSA, LTBR, BPI, MATN1, HES7, NINJ1, VILL, SLC39A6, CUL2, TGFBR1, ITGB2, ABCB6, CNST,
APOBEC3B, KDM2B, PRSS58, CBLIF, NEFM, CALD1, PTPRM, NHLH1, COL4A4, SLC49A4, EIF3C, TNFSF11, HAT1, MAN2C1, IGLL1, TUBE1, TBCB, GUCY2C, SUMF2, APOA2, NPR1, HAVCR1, LOXL1, LARP6, MIA2,
MS4A8, CLIP1, IGLL5, MTG1, SLAMF8, GPR162, TICAM2, A1BG, IRF5, PAX2, DOCK9, RCN1, SPTLC2, CD276, NOD2, DES, ABCB4, CD6, CD79B, EPHA4, NOX4, TERF2, HAPLN4, FCMR, LRP4,
CNTF, PHB2, HNF1B, SNED1, MTSS1, FER, EWSR1, ETV3, SPEN, BAD, MOGS, CCNA1, CALCR, DDC, TFE3, ALAS2, TMEM51, KLF3, CYP2J2, IFT140, SERPINF2, RPL39L, CISH, ZNF148, GLRX,
PANX1, UBE2K, AGA, CTNNBIP1, DNAI2, ACTA1, NTF4, NF2, CHRFAM7A, GALR1, FGF23, SHC3, RFC4, MRI1, RAX, AANAT, GTF2H5, OAF, MC1R, CADM1, CDYL, LAMA4, SMARCA4, FCGRT
